Organism: Homo sapiens
Source: Gene Ontology annotations
Aspect: molecular function
Evidence codes: EXP inferred from experiment; IBA biological aspect of ancestor; IEA electronic annotation

Genes annotated directly (1):
- ITPK1 (inositol-tetrakisphosphate 1-kinase): enables, EXP PMID:11042108; EXP PMID:17616525; EXP PMID:8662638; IEA; 1 more

GO term: inositol-1,3,4-trisphosphate 5-kinase activity
Catalysis of the reaction: 1D-myo-inositol 1,3,4-trisphosphate + ATP = 1D-myo-inositol 1,3,4,5-tetrakisphosphate + ADP + H+.
Identifier: GO:0052726
Synonyms: inositol 1,3,4-trisphosphate 5-kinase activity
Parent terms: is a inositol trisphosphate kinase activity
